Organism: Mus musculus
Source: miEAA, miRTarBase mature

microRNAs (2):
- mmu-miR-181a-5p
- mmu-miR-26a-5p

microRNA set: N4bp2
